Organism: Homo sapiens
Source: Enrichr library DSigDB
Set type: genes related to a drug: targets, kinase assay hits, perturbation signatures and literature links
Resource: http://tanlab.ucdenver.edu/DSigDB/DSigDBv1.0/

Genes (140):
- ABCB1 (ATP binding cassette subfamily B member 1)
- ABCC1 (ATP binding cassette subfamily C member 1 (ABCC1 blood group))
- AHR (aryl hydrocarbon receptor)
- ALB (albumin)
- AR (androgen receptor)
- ATAD5 (ATPase family AAA domain containing 5)
- ATXN1 (ataxin 1)
- AURKB (aurora kinase B)
- BAX (BCL2 associated X, apoptosis regulator)
- BCL2 (BCL2 apoptosis regulator)
- BLM (BLM RecQ like helicase)
- BTG1 (BTG anti-proliferation factor 1)
- BTG2 (BTG anti-proliferation factor 2)
- BTG3 (BTG anti-proliferation factor 3)
- CASP3 (caspase 3)
- CASP9 (caspase 9)
- CCDC51 (coiled-coil domain containing 51)
- CCNB1 (cyclin B1)
- CCNE2 (cyclin E2)
- CD59 (CD59 molecule (CD59 blood group))
- CDC25A (cell division cycle 25A)
- CDC6 (cell division cycle 6)
- CDH1 (cadherin 1)
- CDKN1A (cyclin dependent kinase inhibitor 1A)
- CELF2 (CUGBP Elav-like family member 2)
- CHAF1A (chromatin assembly factor 1 subunit A)
- CHAF1B (chromatin assembly factor 1 subunit B)
- CLN8 (CLN8 transmembrane ER and ERGIC protein)
- COA7 (cytochrome c oxidase assembly factor 7)
- CPT2 (carnitine palmitoyltransferase 2)
- CREBBP (CREB binding lysine acetyltransferase)
- CSF2 (colony stimulating factor 2)
- CXCL8 (C-X-C motif chemokine ligand 8)
- CYP1A1 (cytochrome P450 family 1 subfamily A member 1)
- CYP1A2 (cytochrome P450 family 1 subfamily A member 2)
- CYP2C19 (cytochrome P450 family 2 subfamily C member 19)
- CYP2C9 (cytochrome P450 family 2 subfamily C member 9)
- CYP2D6 (cytochrome P450 family 2 subfamily D member 6 (gene/pseudogene))
- CYP3A4 (cytochrome P450 family 3 subfamily A member 4)
- DDIT4 (DNA damage inducible transcript 4)
- DUSP14 (dual specificity phosphatase 14)
- E2F1 (E2F transcription factor 1)
- ENC1 (ectodermal-neural cortex 1)
- ESR1 (estrogen receptor 1)
- F2 (coagulation factor II, thrombin)
- FDXR (ferredoxin reductase)
- FOXJ2 (forkhead box J2)
- FZD1 (frizzled class receptor 1)
- GCH1 (GTP cyclohydrolase 1)
- GDF15 (growth differentiation factor 15)
- GMNN (geminin DNA replication inhibitor)
- GRPEL1 (GrpE like 1, mitochondrial)
- ID3 (inhibitor of DNA binding 3)
- IKBKB (inhibitor of nuclear factor kappa B kinase subunit beta)
- IL1A (interleukin 1 alpha)
- IL2 (interleukin 2)
- INTS15 (integrator complex subunit 15)
- ISG20L2 (interferon stimulated exonuclease gene 20 like 2)
- JUN (Jun proto-oncogene, AP-1 transcription factor subunit)
- KIF20A (kinesin family member 20A)
- KLF5 (KLF transcription factor 5)
- KLF6 (KLF transcription factor 6)
- KRT18 (keratin 18)
- LHX2 (LIM homeobox 2)
- LRRC47 (leucine rich repeat containing 47)
- MAPK8 (mitogen-activated protein kinase 8)
- MAPK9 (mitogen-activated protein kinase 9)
- MAPT (microtubule associated protein tau)
- MCM10 (minichromosome maintenance 10 replication initiation factor)
- MDM2 (MDM2 proto-oncogene)
- MDM4 (MDM4 regulator of p53)
- MGMT (O-6-methylguanine-DNA methyltransferase)
- MRM2 (mitochondrial rRNA methyltransferase 2)
- MSH6 (mutS homolog 6)
- MYT1 (myelin transcription factor 1)
- NFATC4 (nuclear factor of activated T cells 4)
- NFE2L2 (NFE2 like bZIP transcription factor 2)
- NFKBIA (NFKB inhibitor alpha)
- NR0B1 (nuclear receptor subfamily 0 group B member 1)
- NR1H4 (nuclear receptor subfamily 1 group H member 4)
- NR3C1 (nuclear receptor subfamily 3 group C member 1)
- ORAI3 (ORAI calcium release-activated calcium modulator 3)
- PALB2 (partner and localizer of BRCA2)
- PAX8 (paired box 8)
- PELO (pelota mRNA surveillance and ribosome rescue factor)
- PHLDA3 (pleckstrin homology like domain family A member 3)
- PIDD1 (p53-induced death domain protein 1)
- PLEKHF1 (pleckstrin homology and FYVE domain containing 1)
- PLXNB2 (plexin B2)
- PPM1D (protein phosphatase, Mg2+/Mn2+ dependent 1D)
- PRKAB1 (protein kinase AMP-activated non-catalytic subunit beta 1)
- PSMC3IP (PSMC3 interacting protein)
- PTK2B (protein tyrosine kinase 2 beta)
- PTP4A1 (protein tyrosine phosphatase 4A1)
- PUS3 (pseudouridine synthase 3)
- RAD51C (RAD51 paralog C)
- RALBP1 (ralA binding protein 1)
- RAP2B (RAP2B, member of RAS oncogene family)
- RBM34 (RNA binding motif protein 34)
- RFC1 (replication factor C subunit 1)
- RGS16 (regulator of G protein signaling 16)
- RNF113A (ring finger protein 113A)
- RNF19B (ring finger protein 19B)
- SAC3D1 (SAC3 domain containing 1)
- SDC1 (syndecan 1)
- SDHAF1 (succinate dehydrogenase complex assembly factor 1)
- SESN1 (sestrin 1)
- SGK1 (serum/glucocorticoid regulated kinase 1)
- SLBP (stem-loop histone mRNA binding protein)
- SLC1A5 (solute carrier family 1 member 5)
- STK33 (serine/threonine kinase 33)
- TAT (tyrosine aminotransferase)
- TDP1 (tyrosyl-DNA phosphodiesterase 1)
- TIGAR (TP53 induced glycolysis regulatory phosphatase)
- TIPIN (TIMELESS interacting protein)
- TMEM185B (transmembrane protein 185B)
- TNF (tumor necrosis factor)
- TNFRSF10B (TNF receptor superfamily member 10b)
- TNFSF9 (TNF superfamily member 9)
- TOP3A (DNA topoisomerase III alpha)
- TOR1A (torsin family 1 member A)
- TP53 (tumor protein p53)
- TRIAP1 (TP53 regulated inhibitor of apoptosis 1)
- TRIM22 (tripartite motif containing 22)
- TRIM26 (tripartite motif containing 26)
- TRIM32 (tripartite motif containing 32)
- TRIM38 (tripartite motif containing 38)
- UTP3 (UTP3 small subunit processome component)
- VCAM1 (vascular cell adhesion molecule 1)
- VDR (vitamin D receptor)
- XPC (XPC complex subunit, DNA damage recognition and repair factor)
- ZBED1 (zinc finger BED-type containing 1)
- ZBTB24 (zinc finger and BTB domain containing 24)
- ZFP36L1 (ZFP36 like 1 zinc finger CCCH-type)
- ZNF200 (zinc finger protein 200)
- ZNF202 (zinc finger protein 202)
- ZNF232 (zinc finger protein 232)
- ZNF337 (zinc finger protein 337)
- ZNF45 (zinc finger protein 45)
- ZNF544 (zinc finger protein 544)

Set: colchicine CTD 00005701
